Organism: Homo sapiens
Source: miEAA, GO Annotations indirect mature

microRNAs (39):
- hsa-miR-4650-3p
- hsa-miR-4451
- hsa-miR-4476
- hsa-miR-3125
- hsa-miR-6881-3p
- hsa-miR-4533
- hsa-miR-379-5p
- hsa-miR-6515-3p
- hsa-miR-545-3p
- hsa-miR-4520-3p
- hsa-miR-6833-3p
- hsa-miR-6852-3p
- hsa-miR-6777-5p
- hsa-miR-7110-3p
- hsa-miR-3909
- hsa-miR-3916
- hsa-miR-4638-3p
- hsa-miR-1236-3p
- hsa-miR-942-5p
- hsa-miR-3529-5p
- hsa-miR-6817-3p
- hsa-miR-759
- hsa-miR-197-3p
- hsa-miR-4428
- hsa-miR-877-5p
- hsa-miR-6888-5p
- hsa-miR-542-5p
- hsa-miR-3120-3p
- hsa-miR-6876-5p
- hsa-miR-6859-5p
- hsa-miR-6889-5p
- hsa-miR-4683
- hsa-miR-4536-5p
- hsa-miR-6836-3p
- hsa-miR-4768-5p
- hsa-miR-6873-3p
- hsa-miR-3152-5p
- hsa-miR-877-3p
- hsa-miR-587

microRNA set: regulation of response to drug (GO:2001023)
